Organism: Caenorhabditis elegans
Source: Gene Ontology annotations
Aspect: biological process
Evidence codes: IMP mutant phenotype

Genes annotated directly (1):
- cdka-1 (Cyclin-dependent kinase 5 activator 1): involved in, IMP (occurs in DB neuron) PMID:22699897

Shown not to apply (1):
- vps-54 (Vacuolar protein sorting-associated protein 54): involved in, IMP PMID:27191843

Further genes annotated to more specific terms (10):
cdk-5 dhc-1 egl-3 eipr-1 rund-1 unc-104 vps-50 vps-51 vps-52 vps-53

GO term: regulation of dense core granule transport
Any process that modulates the frequency, rate or extent of dense core granule transport.
Identifier: GO:1904809
Synonyms: regulation of dense core vesicle transport
Parent terms: is a regulation of intracellular transport
Regulates: regulates dense core granule transport
Child terms with annotated genes: regulation of anterograde dense core granule transport (1); negative regulation of dense core granule transport (6); positive regulation of dense core granule transport (9)
